Organism: Arabidopsis thaliana
Source: Gene Ontology annotations
Aspect: molecular function
Evidence codes: IDA direct assay; IEA electronic annotation

Genes annotated directly (5):
- PSKR1 (phytosulfokin receptor 1): enables, IDA PMID:21504901; IEA
- WAKL10 (WALL ASSOCIATED KINASE (WAK)-LIKE 10): enables, IDA PMID:20126659
- PEPR1 (PEP1 receptor 1): enables, IDA PMID:21088220
- NOGC1 (flavin containing monooxygenase FMO GS-OX-like protein): enables, IDA PMID:21820435
- GC1: enables, IDA PMID:12482758; IEA

GO term: guanylate cyclase activity
Catalysis of the reaction: GTP = 3',5'-cyclic GMP + diphosphate.
Identifier: GO:0004383
Synonyms: guanylyl cyclase activity
Parent terms: is a cyclase activity; is a phosphorus-oxygen lyase activity
